# mitochondrial respiratory chain complex III assembly

Organism: Bos taurus
Source: Gene Ontology annotations
Aspect: biological process
Evidence codes: IBA biological aspect of ancestor; IEA electronic annotation; ISS sequence or structural similarity

The aggregation, arrangement and bonding together of a set of components to form the cytochrome bc(1) complex (also known as ubiquinol-cytochrome c reductase), in the mitochondrial inner membrane.

Genes annotated directly (11):
- UQCC1 (ubiquinol-cytochrome c reductase complex assembly factor 1): involved in, IEA
- IP6K3 (inositol hexakisphosphate kinase 3): involved in, IBA
- OCIAD2 (OCIA domain containing 2): involved in, ISS; IEA
- LYRM7 (LYR motif containing 7): involved in, IEA; IBA
- UQCC3 (ubiquinol-cytochrome c reductase complex assembly factor 3): involved in, IEA; ISS; IBA
- TTC19 (tetratricopeptide repeat domain 19): involved in, IEA
- UQCC4 (ubiquinol-cytochrome c reductase complex assembly factor 4): involved in, ISS; IBA; IEA
- UQCC6 (ubiquinol-cytochrome c reductase complex assembly factor 6): involved in, IEA; IBA
- SLC25A33 (solute carrier family 25 member 33): involved in, ISS
- UQCC2 (ubiquinol-cytochrome c reductase complex assembly factor 2): involved in, ISS; IBA; IEA
- BCS1L (BCS1 homolog, ubiquinol-cytochrome c reductase complex chaperone): involved in, IBA; IEA

Identifier: GO:0034551
Synonyms: mitochondrial cytochrome bc(1) complex assembly
Parent terms: is a respiratory chain complex III assembly; is a mitochondrial respiratory chain complex assembly
